Organism: Bos taurus
Source: Gene Ontology annotations
Aspect: biological process
Evidence codes: IEA electronic annotation

Genes annotated directly: involved in, IEA (6):
APOE, ABL1, NRP1, ARHGEF16, APOA1, ABCA1

GO term: regulation of Cdc42 protein signal transduction
Any process that modulates the frequency, rate or extent of Cdc42 protein signal transduction.
Identifier: GO:0032489
Parent terms: is a regulation of Rho protein signal transduction
Regulates: regulates Cdc42 protein signal transduction
